Organism: Drosophila melanogaster
Source: Alliance of Genome Resources curated wild-type expression

Genes expressed here (1):
- AstC-R2 (Allatostatin C receptor 2): (adult stage, in situ reporter) PMID:35176227

Further genes annotated to more specific terms (29):
- unc-4 (unc-4)
- Ilp7 (Insulin-like peptide 7)
- cac (cacophony)
- fru (fruitless)
- DIP-zeta (Dpr-interacting protein zeta)
- dpr7 (defective proboscis extension response 7)
- DIP-beta (Dpr-interacting protein beta)
- exex (extra-extra)
- DIP-gamma (Dpr-interacting protein gamma)
- VGlut (Vesicular glutamate transporter)
- futsch (futsch)
- DIP-alpha (Dpr-interacting protein alpha)
- dpr17 (defective proboscis extension response 17)
- Toll-6 (Toll-6)
- DIP-delta (Dpr-interacting protein delta)
- dpr9 (defective proboscis extension response 9)
- dpr5 (defective proboscis extension response 5)
- Abd-B (Abdominal B)
- dpr11 (defective proboscis extension response 11)
- kay (kayak)
- DIP-theta (Dpr-interacting protein theta)
- shakB (shaking B)
- dpr13 (defective proboscis extension response 13)
- hkb (huckebein)
- dpr12 (defective proboscis extension response 12)
- dpr3 (defective proboscis extension response 3)
- shot (short stop)
- DIP-epsilon (Dpr-interacting protein epsilon)
- dpr15 (defective proboscis extension response 15)

Structure: adult motor neuron
Any motor neuron of the adult.
Identifier: FBbt:00048235
Parent terms: is a motor neuron; is a adult efferent neuron
Child terms with annotated genes: flight muscle motor neuron (9); adult persistent motor neuron (1); leg muscle motor neuron (20); secondary motor neuron (3)
